GO term: quinate catabolic process
Species: Candida albicans SC5314
Database: Gene Ontology annotations
Description: The chemical reactions and pathways resulting in the breakdown of quinate, the anion of quinic acid.
Identifier: GO:0019631
Synonyms: quinate breakdown; quinate catabolism; quinate degradation; quinic acid catabolic process; quinic acid catabolism
Parent terms: is a monocarboxylic acid catabolic process
Aspect: biological process
Evidence codes: IBA biological aspect of ancestor

Genes annotated directly (1):
- DQD1 (Dqd1p): involved in, IBA
